Organism: Mus musculus
Source: Gene Ontology annotations
Aspect: biological process
Evidence codes: IEA electronic annotation; ISO sequence orthology

Genes annotated directly (1):
- Src (src proto-oncogene, non-receptor tyrosine kinase): involved in, IEA; ISO

Further genes annotated to more specific terms (6):
- Cav3 (caveolin 3)
- Cln3 (CLN3 lysosomal/endosomal transmembrane protein, battenin)
- Itsn1 (intersectin 1 (SH3 domain protein 1A))
- Nedd4l (neural precursor cell expressed, developmentally down-regulated gene 4-like)
- Prom2 (prominin 2)
- Unc119 (unc-119 lipid binding chaperone)

GO term: regulation of caveolin-mediated endocytosis
Any process that modulates the frequency, rate or extent of caveolin-mediated endocytosis.
Identifier: GO:2001286
Synonyms: regulation of caveolae-dependent endocytosis; regulation of caveolae-mediated endocytosis; regulation of caveolin-dependent endocytosis
Parent terms: is a regulation of endocytosis; is a regulation of vesicle-mediated transport
Regulates: regulates caveolin-mediated endocytosis
Child terms with annotated genes: negative regulation of caveolin-mediated endocytosis (2); positive regulation of caveolin-mediated endocytosis (4)
